Organism: Macaca mulatta
Source: Gene Ontology annotations
Aspect: cellular component
Evidence codes: IBA biological aspect of ancestor; IEA electronic annotation; ISS sequence or structural similarity; NAS non-traceable author statement

Genes annotated directly (19):
- ALDH18A1 (aldehyde dehydrogenase 18 family member A1): located in, IEA | is active in, IBA; IEA
- AMBRA1 (autophagy and beclin 1 regulator 1): located in, IEA | colocalizes with, IEA
- BAX (BCL2 associated X, apoptosis regulator): located in, ISS
- BCL2L13 (BCL2 like 13): is active in, IEA; IBA | located in, IEA
- CA5A (carbonic anhydrase 5A): is active in, IBA | part of, IEA
- CARD19 (caspase recruitment domain family member 19): located in, IEA | is active in, IEA; IBA
- DNM1L (dynamin 1 like): is active in, IBA | located in, IEA; ISS
- METTL9 (methyltransferase 9, His-X-His N1(pi)-histidine): is active in, IEA; IBA
- MT-CO2: located in, ISS
- NOX4 (NADPH oxidase 4): part of, IEA
- PGS1 (phosphatidylglycerophosphate synthase 1): located in, IEA | is active in, IEA; IBA
- SELENOW (selenoprotein W): located in, NAS PMID:9873075
- SIRT5 (sirtuin 5): located in, IEA; ISS | is active in, IBA
- SLC25A45 (solute carrier family 25 member 45): is active in, IEA; IBA | located in, IEA
- SNAP23 (synaptosome associated protein 23): part of, IEA
- SOD1 (superoxide dismutase 1): is active in, IBA | located in, IEA; ISS
- SUCLG1 (succinate-CoA ligase GDP/ADP-forming subunit alpha): located in, IEA | is active in, IBA; IEA
- TUSC3 (tumor suppressor candidate 3): located in, ISS
- TXN2 (thioredoxin 2): is active in, IEA; IBA

Genes annotated directly: is active in, IBA | located in, IEA (253):
PCCA, LETM1, HSDL1, BBC3, DIABLO, LYRM2, PRDX3, NMNAT3, SLC27A3, COQ6, SUGCT, FTMT, SOD2, BCKDK, ACADM, ARAF, ACP6, DDAH2, GTPBP3, ARMC10, TRMT61B, GPD2, AKAP10, MARS2, A0A1D5RI93,
HCCS, NME6, ATPAF1, GRAMD4, TRIAP1, SLC25A40, BRI3BP, GADD45GIP1, ADCK2, LOC698724, MTPAP, CSKMT, PDHX, IVD, GSR, FLVCR1, MCAT, MUL1, GATC, MMADHC, LOC114669858, AGPAT5, LOC695041, MSTO1, MAIP1,
HSDL2, MTG2, MTRF1L, TGM2, MCCC2, HMGCL, MRM2, FDX1, A0A1D5QVX7, BID, SARDH, SLC25A29, LACTB, CA5B, GOT2, ARMCX1, MRPL39, DLD, C12H2orf69, LARS2, MTHFD2, ACSL5, HADH, ADHFE1, ISCA1,
SUCLA2, NDUFAF8, TMEM186, ALDH1B1, NLRX1, CHCHD6, NDUFAF4, SLC25A42, ME2, HMGCS2, COX20, TXNRD3, AIFM1, A0A5F7ZKX9, KYNU, MRM1, SQOR, CMPK2, PINK1, RSAD2, SDHAF3, COA6, NAXE, SLC25A19, HSD17B10,
GTPBP8, PDP1, PDF, IDE, ANTKMT, TMEM143, DECR1, IARS2, SLC25A36, STOML2, TOMM34, ALDH6A1, YARS2, TMEM126A, PDK3, KARS1, TUSC2, ALDH1L2, MRPL18, HDHD5, CYP1B1, PPM1K, BCO2, HSPA9, PGAM5,
DELE1, ATPSCKMT, MYL10, G0S2, RPP14, PDK2, MTERF3, MPST, TCAIM, MTFMT, FXN, TSPOAP1, MTHFD1L, COX10, AIFM3, HSCB, QRSL1, ETHE1, ATP5IF1, SUOX, BOLA1, CPT2, CYP27B1, CARS2, TRMU,
ECI2, GLS, OXSM, ABHD11, AUH, ARMCX3, GFER, MGST1, AMT, RAB38, MDH2, PTS, MRPS33, PNPT1, ALDH5A1, MTHFD2L, TMEM126B, TMEM223, FH, MTIF3, DEPP1, LOC706710, CHCHD1, ISCA2, SARM1,
CMC1, XPNPEP3, NOCT, COX6B2, NUBPL, FAHD1, GPX4, SLC25A52, NDUFAF2, HPDL, MRPL45, EARS2, NDUFS4, TYMS, TRNT1, ARMCX2, DDX28, ACADSB, ALAS1, SLC25A51, SDHAF1, HINT2, NFS1, PRICKLE3, FDXR,
GARS1, PDP2, GPX1, XAF1, GLDC, TST, ETFA, FAM162A, GNB1L, PTGES2, DBT, MALSU1, LDHD, IDH2, DMGDH, COQ3, WWOX, ABHD10, CDK5RAP1, ACOD1, SLC25A2, TIMMDC1, AURKAIP1, ECHDC3, ACOT9,
COXFA4L2, MMUT, BAD, D2HGDH, REXO2, TRMT10C, IDH1, MRPL14, ECHDC2, HEATR1, NDUFAF5, LRPPRC, PRDX5, DARS2, COQ4, PCK2, F6TQY2, CPT1A, ADO, LOC718640, LETMD1, NOL3, SLC25A48, ACAD10, C9H10orf88,
MTIF2, LIPT2, CYC1

Genes annotated directly: located in, IEA | is active in, IBA (112):
- AARS2 (alanyl-tRNA synthetase 2, mitochondrial)
- ABAT (4-aminobutyrate aminotransferase)
- ABCB8 (ATP binding cassette subfamily B member 8)
- ACAA2 (acetyl-CoA acyltransferase 2)
- ACACB (acetyl-CoA carboxylase beta)
- ACAD8 (acyl-CoA dehydrogenase family member 8)
- ACADS (acyl-CoA dehydrogenase short chain)
- ACO2 (aconitase 2)
- ACSF3 (acyl-CoA synthetase family member 3)
- AFG1L (AFG1 like ATPase)
- AKAP1 (A-kinase anchoring protein 1)
- ALAS2 (5'-aminolevulinate synthase 2)
- ALDH7A1 (aldehyde dehydrogenase 7 family member A1)
- ARG2 (arginase 2)
- BCAT2 (branched chain amino acid transaminase 2)
- BCL2L11 (BCL2 like 11)
- CASP8AP2 (caspase 8 associated protein 2)
- CCDC90B (coiled-coil domain containing 90B)
- CHCHD10 (coiled-coil-helix-coiled-coil-helix domain containing 10)
- COX6B1 (cytochrome c oxidase subunit 6B1)
- COXFA4 (cytochrome c oxidase associated subunit FA4)
- CPT1B (carnitine palmitoyltransferase 1B)
- CYP27A1 (cytochrome P450 family 27 subfamily A member 1)
- DLST (dihydrolipoamide S-succinyltransferase)
- DNAJA3 (DnaJ heat shock protein family (Hsp40) member A3)
- ECHS1 (enoyl-CoA hydratase, short chain 1)
- ECI1 (enoyl-CoA delta isomerase 1)
- ECSIT (ECSIT signaling integrator)
- ELAC2 (elaC ribonuclease Z 2)
- ETFB (electron transfer flavoprotein subunit beta)
- ETFRF1 (electron transfer flavoprotein regulatory factor 1)
- GATB (glutamyl-tRNA amidotransferase subunit B)
- GCSH (glycine cleavage system protein H)
- GFM1 (G elongation factor mitochondrial 1)
- GLRX2 (glutaredoxin 2)
- GLS2 (glutaminase 2)
- GLUD1 (glutamate dehydrogenase 1)
- GLYAT (glycine-N-acyltransferase)
- GPAM (glycerol-3-phosphate acyltransferase, mitochondrial)
- HARS2 (histidyl-tRNA synthetase 2, mitochondrial)
- HAX1 (HCLS1 associated protein X-1)
- HIBADH (3-hydroxyisobutyrate dehydrogenase)
- HIBCH (3-hydroxyisobutyryl-CoA hydrolase)
- HTRA2 (HtrA serine peptidase 2)
- IDH3A (isocitrate dehydrogenase (NAD(+)) 3 catalytic subunit alpha)
- IDH3B (isocitrate dehydrogenase (NAD(+)) 3 non-catalytic subunit beta)
- IDH3G (isocitrate dehydrogenase (NAD(+)) 3 non-catalytic subunit gamma)
- L2HGDH (L-2-hydroxyglutarate dehydrogenase)
- LIAS (lipoic acid synthetase)
- MCCC1 (methylcrotonyl-CoA carboxylase subunit 1)
- MECR (mitochondrial trans-2-enoyl-CoA reductase)
- METAP1D (methionyl aminopeptidase type 1D, mitochondrial)
- MGME1 (mitochondrial genome maintenance exonuclease 1)
- MPV17 (mitochondrial inner membrane protein MPV17)
- MRPL35 (mitochondrial ribosomal protein L35)
- MRPL37 (mitochondrial ribosomal protein L37)
- MRPS23 (mitochondrial ribosomal protein S23)
- MRPS27 (mitochondrial ribosomal protein S27)
- MTERF4 (mitochondrial transcription termination factor 4)
- MTFR1 (mitochondrial fission regulator 1)
- MTFR1L (mitochondrial fission regulator 1 like)
- MTFR2 (mitochondrial fission regulator 2)
- MTO1 (mitochondrial tRNA translation optimization 1)
- MTRFR (mitochondrial translation release factor in rescue)
- NADK2 (NAD kinase 2, mitochondrial)
- NARS2 (asparaginyl-tRNA synthetase 2, mitochondrial)
- NDUFAF1 (NADH:ubiquinone oxidoreductase complex assembly factor 1)
- NDUFAF7 (NADH:ubiquinone oxidoreductase complex assembly factor 7)
- NFU1 (NFU1 iron-sulfur cluster scaffold)
- NIPSNAP1 (nipsnap homolog 1)
- NIPSNAP2 (nipsnap homolog 2)
- OPA3 (outer mitochondrial membrane lipid metabolism regulator OPA3)
- OTC (ornithine transcarbamylase)
- OXCT1 (3-oxoacid CoA-transferase 1)
- PARK7 (Parkinsonism associated deglycase)
- PC (pyruvate carboxylase)
- PDSS1 (decaprenyl diphosphate synthase subunit 1)
- PHB1 (prohibitin 1)
- PHB2 (prohibitin 2)
- PISD (phosphatidylserine decarboxylase)
- PNKD (PNKD metallo-beta-lactamase domain containing)
- PNPLA4 (patatin like phospholipase domain containing 4)
- PPA2 (inorganic pyrophosphatase 2)
- PTCD2 (pentatricopeptide repeat domain 2)
- PTCD3 (pentatricopeptide repeat domain 3)
- RMDN3 (regulator of microtubule dynamics 3)
- RNASEH1 (ribonuclease H1)
- RTN4IP1 (reticulon 4 interacting protein 1)
- SARS2 (seryl-tRNA synthetase 2, mitochondrial)
- SDHA (succinate dehydrogenase complex flavoprotein subunit A)
- SDHAF2 (succinate dehydrogenase complex assembly factor 2)
- SHMT2 (serine hydroxymethyltransferase 2)
- SLC25A23 (solute carrier family 25 member 23)
- SLC25A24 (solute carrier family 25 member 24)
- SLC25A25 (solute carrier family 25 member 25)
- SLC25A32 (solute carrier family 25 member 32)
- SLC25A39 (solute carrier family 25 member 39)
- SLC25A41 (solute carrier family 25 member 41)
- STYXL1 (serine/threonine/tyrosine interacting like 1)
- SUCLG2 (succinate-CoA ligase GDP-forming subunit beta)
- TACO1 (translational activator of cytochrome c oxidase I)
- TRAK1 (trafficking kinesin protein 1)
- TRAK2 (trafficking kinesin protein 2)
- TSFM (Ts translation elongation factor, mitochondrial)
- TUFM (Tu translation elongation factor, mitochondrial)
- TWNK (twinkle mtDNA helicase)
- TXNRD2 (thioredoxin reductase 2)
- UNG (uracil DNA glycosylase)
- UQCRC2 (ubiquinol-cytochrome c reductase core protein 2)
- WARS2 (tryptophanyl tRNA synthetase 2, mitochondrial)
- WDR81 (WD repeat domain 81)
- YJEFN3 (YjeF N-terminal domain containing 3)

Genes annotated directly: located in, IEA (633):
THEM4, ILF3, TOPORS, C1QBP, SPMIP6, GPS2, ACSL1, FASTKD5, RPS6KB1, GLYATL3, SSBP1, PANK2, LOC720015, CCND2, KAT8, BCL2, MTERF1, HUWE1, ACSM1, FEN1, CLPP, MRPL46, RPUSD4, PARP1, SFXN3,
RRM1, TSPO, MAPK9, SACS, OSGIN1, SQSTM1, ARL2, PLEKHO1, PERP, CAPN10, SLC25A44, CPS1, SLC25A27, RNF144B, NDUFA1, MRPS10, ABL1, MYO19, TIMM44, LOC701437, ATP23, SLC25A30, UBE3B, TRIM27, NUDT1,
NDUFA13, AFG3L2, MRPL36, SLC11A2, BNIP3, SAMM50, MLYCD, F7HF43, IRF3, COX15, CHCHD5, LYRM1, MRPL47, SLIRP, LYRM4, PITRM1, DCTPP1, MRPL51, MBTPS1, YME1L1, MRPL22, GLOD4, CYTB, MRPL38, GATM,
CCM2, SLC22A4, BAK1, BAG5, NDUFB6, TBC1D13, FADS1, COX2, LGALS12, MIPEP, RAD51C, DHRS2, COX6C, MRPL23, HSPA5, MRPS18C, DNAJC19, SMDT1, ALKBH1, MRM3, CAPN1, SCRN2, NDFIP2, MTERF2, MRPS28,
RAB7A, PFDN4, ABHD6, VDAC2, AKT1, AGK, TTC5, MOBP, SPG7, JTB, NUDT13, RALA, AFG2A, PAGE4, KIFBP, ABCG1, RAP1GDS1, GRPEL2, IFIT3, SIRT4, FASTKD3, NOD2, OGDH, MAP2K1, TIGAR,
MRPS17, PRELID1, SELENOO, NDUFA12, APOOL, CMC2, LYRM7, SEC61A2, DHFR2, UQCRH, CNP, ATG4D, AIM2, VWA8, PNPLA8, STOM, MAP2K2, IMMT, UQCRB, TOMM70, MSRB2, MARCHF5, GDAP1, EXD2, POLDIP2,
TBC1D15, CISD1, MRPL13, SFXN5, DDX21, NDUFB9, DDIT4, MRPL49, OXR1, COX4I1, GOLPH3, KANSL1, RIDA, WDR26, MRPL50, GIMAP8, A0A5F8AA20, GCK, BCL2L10, MRPL34, SLC25A20, NDUFAB1, SAMD9L, MRPS15, MRPL42,
SLC25A12, MIEF2, HKDC1, NDUFS8, MRPL43, CAMK2A, MRPS16, CLU, NSUN2, MRPS12, PYCR2, HIF3A, SULT4A1, TMEM135, ISCU, A0A5F8AN44, MRPS2, MRPL40, MOAP1, FASTKD1, HK1, NOS1, NSUN4, RPUSD3, ATG4B,
COQ5, BCKDHB, MICU2, UCP1, NDUFS3, DNAJC11, ATP5PB, MRPL54, QTRT2, PET117, VDAC1, A0A5F7ZUH3, KIF1B, ASAH2, MRPL19, ATP5F1D, PLD5, PLEKHN1, COX1, FASTKD2, GFM2, ACAT1, LOC696956, A0A5F8AHP4, ATP5MJ,
MUTYH, NDUFB1, A0A5K1VQ37, DEGS1, CRY2, TNRC18, LRRK2, LOC701966, FAM110B, EFEMP1, BCS1L, OAT, LOC702309, MRPS31, NDUFB7, TOP1MT, CRYM, MRPL53, KGD4, SIAH3, MIGA1, ACSBG2, MRPL28, APEX1, LOC704978,
MRPL48, SLC44A1, MRPS18A, XRCC3, IMMP1L, NDUFB3, IBA57, MFN1, MRPL12, MPC2, TIMM10, ATG13, MMAA, MRPS21, CRAT, TIMM29, DNAJC15, STK11, CASP4, VARS2, CYCS, SACK1A, TIMM17A, MRPS9, MRPL33,
MRPL16, PDHA2, CYRIB, STARD3, BOK, ACAD9, RHOT2, CYP24A1, C12orf5, CFAP410, OGG1, SIRT1, ERAL1, SLC39A9, ERCC6L2, MRPL21, ACSM4, NDUFB4, SERAC1, MRPL32, ARMC1, ACBD3, PUSL1, KLC3, LOC707227,
RAD51, COA4, NDUFS1, MRPL52, MTCH1, COX7A1, PRKACA, F7CFF5, UQCRQ, RAB40AL, PMPCB, CLIC4, MRPL9, HADHA, ACOT13, ESR2, HSD17B8, BRAF, WBP1L, MRPL44, SLC25A37, SLC25A4, CMC4, PDZD8, COX19,
MFF, APOO, PDHA1, LTAP1, MRPS11, ACSM5, USP48, LOC696244, ATP5F1C, SDHC, SIRT2, TMEM70, SUPV3L1, AGTPBP1, HEBP2, SLC25A28, ADCK1, TMEM71, NDUFB11, FEM1A, GATD3, TIMM8A, PYCR1, PARL, CYP11A1,
DHTKD1, LYRM9, PYCARD, PI4K2A, DHX30, HAT1, NDUFS6, ADPRS, SLC30A9, POLG2, MSRB3, MPDU1, SIRT3, ZDHHC8, AK3, ACSS3, NOA1, SLC25A16, ANXA6, NAXD, DNA2, DNAJA1, NRDC, SLC25A43, FASTK,
PEX11B, AK4, ABCB10, NDUFB10, AZIN2, VASN, CUTA, MRPS26, FN3K, APEX2, COX5A, A0A1D5RE69, PUS10, FOXRED1, PUS1, BGLAP, DHX32, UQCC2, NDUFA6, MRPS35, COQ8A, KIF5B, HP, PIGY, STAR,
POLRMT, USP30, SLC25A3, TOMM7, UQCRC1, ATP5F1E, TRIM39, MRPL1, TOMM22, DMAC2, CAVIN1, PPP1R15A, S100A1, HS1BP3, CLIC1, NDUFA8, NIT1, SLC25A14, HADHB, TICAM1, MAPK1, F7H9E3, MRPS34, OCIAD2, SLC44A2,
FBXO7, CRY1, DAP3, MRS2, DYNLL1, MRPL17, ACADVL, CIAPIN1, LOC719811, CCDC51, OXA1L, DISC1, URGCP, CCR7, SLC25A31, PHYHIP, ZFYVE1, WASF1, RIPK1, HSP90AA1, RALBP1, CASP2, SLC8B1, FIS1, METTL13,
SFXN4, NSUN3, MRPL3, PSEN1, MRPL41, NR4A1, ATP5F1A, TMLHE, NENF, UBA1, UCP3, FKBP8, COASY, MPC1, MRPL4, MRPS7, SPHK2, NDUFV3, MRPL2, GLUL, PTRH2, HSPE1, NR3C1, MCUB, TMEM11,
SRC, COX11, SFXN1, ETNPPL, MTARC1, KANK2, GCDH, HK2, ADSS2, STX17, STAP1, PRORP, NDUFB8, NDUFC1, UCP2, LOC718712, CHCHD4, MRPL11, ARL2BP, CRYAB, THG1L, PLSCR3, F6ZGT2, SLC35F6, SORD,
MRPS25, RSAD1, COA1, CCN6, COQ8B, MGARP, MRPL15, CPOX, MRPS30, CIBAR1, UBB, A0A5F7Z7D4, VDAC3, TEFM, URI1, SMIM20, FKBP4, CYP11B1, HLCS, MTX2, DHX36, MIEF1, RMND1, TTC19, TANGO2,
PAK5, LRRC10, ABCB7, COX7A2L, ATP5PF, MRPS22, ZNF514, SLC25A13, AIFM2, A0A5F7ZJD3, ACSL4, A0A1D5R394, BOLA3, PRKN, MYG1, PMPCA, OPA1, MRPS6, MRPS24, MRPL27, SYNJ2BP, SLC25A5, TFB1M, BPHL, IFIH1,
RACK1, HCLS1, CUL5, MCL1, CHCHD3, TRAP1, KANSL3, ALKBH7, CS, ORAI2, TCHP, BCL2L1, ERBB4, DOK7, CLPX, POLG, NNT, NAGS, NDUFAF3, SLC25A26, GCKR, TDRKH, TFB2M, MRPL30, SDHD,
MRPL10, RNASEL, BNIP3L, AASS, TARDBP, PET100, MRPS5, C19H19orf12, NDUFB5, F7ALL9, TERT, HOGA1, MCU, ETFDH, MMP3, ACSM3, TOMM40, MAPK3, EXOG, COQ9, ARMC12, STARD7, SYNE2, MBD3, LOC711326,
GLRX5, ABCE1, NAPG, NTHL1, PIF1, CYP11B2, RPP21, PRKCE, GRPEL1, TOMM20, IQCN, DDX1, PLIN5, PPIF, SLC25A46, STUB1, A0A1D5RG69, MFN2, GRSF1, GHITM, SCO1, PFDN2, GJA1, SFXN2, MRPS14,
LOC697008, TRUB2, MRPL57, PYURF, SCP2, NDUFA2, ERN1, ACSF2

Genes annotated directly: is active in, IEA (20):
- ABCC9 (ATP binding cassette subfamily C member 9)
- ARHGAP26 (Rho GTPase activating protein 26)
- CASP9 (caspase 9)
- CNR1 (cannabinoid receptor 1)
- DDX3X (DEAD-box helicase 3 X-linked)
- EIF2S1 (eukaryotic translation initiation factor 2 subunit alpha)
- FOXK2 (forkhead box K2)
- IFI27 (interferon alpha inducible protein 27)
- LYPLA1 (lysophospholipase 1)
- METTL15 (methyltransferase like 15)
- MFSD8 (major facilitator superfamily domain containing 8)
- MICU1 (mitochondrial calcium uptake 1)
- MICU3 (mitochondrial calcium uptake family member 3)
- MIMS2 (mitochondrial inner membrane scaffold 2)
- NLN (neurolysin)
- TAX1BP1 (Tax1 binding protein 1)
- TRAF3IP3 (TRAF3 interacting protein 3)
- TRMT1 (tRNA methyltransferase 1)
- TRMT2B (tRNA methyltransferase 2 homolog B)
- VPS54 (VPS54 subunit of GARP complex)

Genes annotated directly: is active in, IBA (141):
NDUFAF6, FECH, SLC25A1, CHCHD2, PDPR, COQ10B, LOC106994967, PARS2, COQ10A, ND6, CKMT2, MTHFS, RMDN2, A0A1D5RBT1, ARGLU1, RMDN1, DHFR, LOC705001, VWA1, LOC713150, PPA1, HAGH, AK2, F6SPM3, NME3,
CAT, COX7C, A0A5F7ZP35, DTYMK, LOC702125, COX3, A0A5F8A7R5, DLAT, SPHKAP, SLC25A38, PDSS2, RAB11FIP5, KYAT1, SECISBP2L, PCK1, SURF1, ACSS1, FPGS, CYP1D1, LOC707493, LOC701554, ACACA, ATPAF2, GSTZ1, SLC25A53,
NME1, FDX2, NGRN, AADAT, F7GMK9, LETM2, PDE12, NUDT8, UQCC6, LOC703921, CYP1A1, TXNRD1, HIGD1B, GPAT2, GK5, DECR2, ACAD11, MIX23, A0A5F7ZMJ4, A0A5F7ZY77, ALDH1L1, CYB5R2, CYP1A2, ATP5MG, BCAT1,
COX7B, MTRES1, A0A5F7ZRZ2, A0A5F8A9X5, A0A5F8A9R9, F6SNN4, MCUR1, DCK, CYP27C1, LOC114675509, MAOA, TRAFD1, CYB5R3, COA5, RAB32, COX8C, GK2, TMEM65, A0A1D5QG97, NIF3L1, CYB5R1, CLPB, GSTK1, SNPH, COX8A,
NLRP5, PNPO, A0A1D5R7M5, PDK4, FARS2, ME3, MPV17L2, PCCB, LOC717142, OGDHL, KYAT3, GTPBP10, F7E0I2, WARS1, PPTC7, UQCC1, GCAT, LOC713693, GUF1, A0A5F8AG34, CHCHD7, SHMT1, MAOB, ME1, A0A5F8A4Z4,
SECISBP2, ATP5ME, HEMK1, A0A5F8AA59, HIGD1C, H9H4D5, RFK, F7CRT4, F7BCI1, LOC114674453, RARS2, F6ZYK2, PDK1, LOC716188, TDRD10, GK

Genes annotated directly: is active in, IBA; IEA (4):
- NUDT9 (nudix hydrolase 9)
- TAMM41 (TAM41 mitochondrial translocator assembly and maintenance homolog)
- PTPMT1 (protein tyrosine phosphatase mitochondrial 1)
- DNLZ (DNL-type zinc finger)

Genes annotated directly: colocalizes with, IEA (7):
QTRT1 DGAT2 NBR1 SMURF1 FOXO3 BECN1 GABARAPL1

Genes annotated directly: is active in, IEA | located in, IEA (7):
ALDH4A1, ADCY10, PDHB, VPS13A, SPATA18, COX17, TFAM

Genes annotated directly: is active in, IBA; IEA | located in, IEA (11):
- AGXT2 (alanine--glyoxylate aminotransferase 2)
- DGUOK (deoxyguanosine kinase)
- HIGD2A (HIG1 hypoxia inducible domain family member 2A)
- MRRF (mitochondrial ribosome recycling factor)
- MTRF1 (mitochondrial translation release factor 1)
- OSGEPL1 (O-sialoglycoprotein endopeptidase like 1)
- PLA2G6 (phospholipase A2 group VI)
- PRODH2 (proline dehydrogenase 2)
- TK2 (thymidine kinase 2)
- TRIT1 (tRNA isopentenyltransferase 1)
- YRDC (yrdC N6-threonylcarbamoyltransferase domain containing)

Genes annotated directly: located in, IEA; ISS (7):
- GSTP1 (glutathione S-transferase pi 1)
- IFI6 (interferon alpha inducible protein 6)
- KHDC3L (KH domain containing 3 like, subcortical maternal complex member)
- MRPS18B (mitochondrial ribosomal protein S18B)
- NLRP3 (NLR family pyrin domain containing 3)
- TAFAZZIN (tafazzin, phospholipid-lysophospholipid transacylase)
- TP53 (tumor protein p53)

Genes annotated directly: located in, IEA | is active in, IEA (8):
CLYBL, KANSL2, LIG3, LONP1, MAVS, NEURL4, NUDT6, TRAF3

Further genes annotated to more specific terms (288):
A0A1D5QBT1, A0A1D5QMD2, A0A1D5QXT5, A0A5F7ZBG3, A0A5F7ZCK0, A0A5F7ZJ50, A0A5F7ZNA4, A0A5F7ZTZ8, A0A5F8A0I8, A0A5F8A1K3, A0A5F8AC81, A0A5F8AHJ1, A0A5F8AJS7, A0A5F8AKN5, ABCB6, ABCD1, ABCG2, ACADL, ACOT11, ACOT7, ACSL6, AGPAT4, ALPL, AMBP, ANGEL1,
ANGEL2, AQP8, ARAP1, ATAD1, ATCAY, ATF2, ATG9A, ATP5F1B, ATP5MC1, ATP5MC2, ATP5MC3, ATP5MF, ATP5MK, ATP5PD, ATP6, ATP8, BCKDHA, BCL2A1, BDH1, BIK, BNIP1, C4orf52, CABS1, CANX, CASQ1,
CBR4, CCAR2, CCDC127, CCNB1, CCS, CDC25C, CDK1, CEP89, CHDH, CISD2, COA3, COA7, COQ2, COQ7, CORO7, COX14, COX16, COX18, COX4I2, COX5B, COX6A2, COX7A2, COX7B2, CPT1C, CRLS1,
CYB5B, CYP2E1, CYP2U1, DAO, DGLUCY, DHODH, DMAC2L, DMPK, DNAJC30, DONSON, DUSP18, DUSP21, EFHD1, ETFBKMT, F6XUU3, F7EJW4, F7G087, F7G769, F7GWL3, F7HB91, FASTKD4, FATE1, FBXL4, FDPS, FKBP10,
FLAD1, FLVCR2, FUNDC1, FUNDC2, G7NMJ0, GPER1, GPT2, GRK2, GSDMD, H9H2V1, HIGD1A, HK3, HSD3B1, HSD3B2, HSPD1, IFI27L1, IFI27L2, IKBKE, IMMP2L, KCNK16, KCNK9, KMO, LACTB2, LGALS3, LIMK2,
LOC114669847, LOC114670386, LOC114675515, LOC114675523, LOC678688, LOC693438, LOC693506, LOC695277, LOC699117, LOC700087, LOC702608, LOC704249, LOC705178, LOC706691, LOC707476, LOC713572, LOC716161, LOC717595, LOC718510, LOC721639, LPIN1, LRRC59, MAPKAP1, MCM8, METTL17,
METTL4, MGST3, MIGA2, MIMS1, MOCS1, MPC1L, MRPL20, MRPL55, MTARC2, MTCH2, MTG1, MTNAP1, MTOR, MTX3, MYOC, NAMPT, ND1, ND2, ND3, ND4, ND4L, ND5, NDUFA10, NDUFA11, NDUFA3,
NDUFA5, NDUFA7, NDUFA9, NDUFB2, NDUFC2, NDUFS2, NDUFS5, NDUFS7, NDUFV1, NDUFV2, NEU4, NGB, NME4, NRP1, OMA1, PDE2A, PDE2A3, PEMT, PGK1, PGRMC1, PHYKPL, PI4KB, PL-5283, PLA2G2A, PLD6,
PLEC, PLN, POLQ, PPOX, PRELID2, PRELID3A, PRELID3B, PRIMPOL, PRKCA, PRODH, PRPF31, PYROXD2, RBFA, RCC1L, RDH13, RHBDD1, RHOT1, RNF185, RNF5, ROMO1, RPS3, SDHB, SH3GLB1, SLC11A1, SLC22A14,
SLC22A3, SLC25A10, SLC25A11, SLC25A15, SLC25A18, SLC25A21, SLC25A22, SLC25A33, SLC25A34, SLC25A35, SLC30A2, SLC41A3, SLC6A6, SLC8A3, SLC9B2, SLMAP, SNN, SOX10, SPART, SPATA19, SPIRE1, STARD13, STING1, TIMM10B, TIMM13,
TIMM17B, TIMM21, TIMM22, TIMM23, TIMM50, TIMM8B, TIMM9, TMEM14A, TMEM14B, TMEM160, TMEM177, TMEM242, TMEM91, TMX1, TMX2, TOMM20L, TOMM40L, TOMM5, TOMM6, TOP3A, TRABD, TRMT5, TSPO2, UBC, UBE2D1,
UBIAD1, UFL1, UNKL, UQCC3, UQCC5, UQCR11, UQCRFS1, VAT1, VPS13C, VPS13D, VRK2, YWHAG, ZNFX1

GO term: mitochondrion
A semiautonomous, self replicating organelle that occurs in varying numbers, shapes, and sizes in the cytoplasm of virtually all eukaryotic cells. It is notably the site of tissue respiration.
Identifier: GO:0005739
Synonyms: mitochondria
Parent terms: is a intracellular membrane-bounded organelle; part of cytoplasm
Child terms with annotated genes: mitochondrial envelope (712); mitochondrial matrix (377); mitochondrial protein-containing complex (170)
